Organism: Macaca mulatta
Source: Gene Ontology annotations
Aspect: biological process
Evidence codes: IEA electronic annotation

Genes annotated directly (1):
- KCND3 (potassium voltage-gated channel subfamily D member 3): involved in, IEA

Further genes annotated to more specific terms (8):
- KCNQ1 (potassium voltage-gated channel subfamily Q member 1)
- KCNE5 (potassium voltage-gated channel subfamily E regulatory subunit 5)
- KCNH2 (potassium voltage-gated channel subfamily H member 2)
- KCNJ8 (potassium inwardly rectifying channel subfamily J member 8)
- MRPS6 (mitochondrial ribosomal protein S6)
- DLG1 (discs large MAGUK scaffold protein 1)
- KCNE3 (potassium voltage-gated channel subfamily E regulatory subunit 3)
- KCNE4 (potassium voltage-gated channel subfamily E regulatory subunit 4)

GO term: ventricular cardiac muscle cell membrane repolarization
The process in which ions are transported across the plasma membrane of a ventricular cardiac muscle cell such that the membrane potential changes in the repolarizing direction, toward the steady state potential. For example, the repolarization during an action potential is from a positive membrane potential towards a negative resting potential.
Identifier: GO:0099625
Parent terms: is a cardiac muscle cell membrane repolarization
Child terms with annotated genes: membrane repolarization during ventricular cardiac muscle cell action potential (8)
